# non-motile cilium assembly (GO:1905515)

Organism: Rattus norvegicus
Source: miEAA, GO Annotations indirect mature

microRNAs (1):
rno-miR-290
